Organism: Homo sapiens
Source: ChEA3 tissue library, adipose
Content: genes co-expressed with the factor in samples of this tissue

Co-expressed genes (300):
SRBD1, ZSCAN29, PIGM, LYSMD3, DELEC1, RP11-315D16.2, ZNF641, LNX2, SLC24A1, CTD-2265D6.2, ZNF43, TUBD1, CH17-64J14.4, GDPD1, TMEM213, MRPS21P1, PPP1R26P4, RP11-325P15.1, AC004158.1, THAP12P2, UBQLNL, METTL6, XK, RCHY1, RP11-424C20.2,
AC006116.27, DCDC2, FBXW11, MTATP6P2, CABP4, ARHGAP10, FSD1, OAZ3, HPSE, VSIG2, DOP1A, NOM1, PARD6G, ZSCAN2, FAM86C2P, SLC67A1-AS, ZNF528, CEP85L, LA16C-431H6.6, TSTD2, TIGD2, PCDHGB2, GOLGA2P5, CRPPA, RP5-877J2.1,
PDGFC, AKAP19, NRF1, SNAI3, SLC38A6, ATF1, PEX13, COG2, UBIAD1, STAG3L2, PLEKHG1, CSTF1, STUM, POGLUT1, DUSP11, XKR8, ZKSCAN1, WDR76, HRK, STRN, ERBIN, RP11-705C15.2, KIF2A, PIGA, NFE2L3,
MRE11, ZFYVE16, FOXF2, KDM4A, NAA80, CCDC127, IPO8, RP11-449H3.3, RP11-488C13.1, ABCA13, MTERF4, WDR48, B3GNT2, DNAL4, PATZ1, DHODH, MFN1, SIRT1, CTD-3088G3.8, ARFIP1, SCAF8, CTC-281F24.3, MRPL48, FAUP1, METTL8,
DOK5, RB1, BACH2, ABHD5, HDAC4, NCBP1, H2BC26, RBM33, RNF6, STOX2, NXPE3, TNNT1, CD302, C2CD5, HIPK1, ZCCHC2, ZFP91-CNTF, SCYL2, MIDEAS, WDR33, EXOC1, TSHZ1, PLPPR2, ZNF778, GTF2IRD2,
SETP5, NOL9, DHX33, NCF1, PJA2, GPD2, TMEM154, LAGE3, NSMAF, WASHC5, CASK, NPHP3, CEP104, APC, ACADL, PXK, TBC1D22A, AKAP11, ARID2, REC8, MON2, USP24, NPTXR, PPIP5K1, ASAP2,
CNOT1, RAB11A, INAFM1, GPBAR1, TRIM13, MMRN1, CMTM6, SECISBP2L, HEXIM1, CUL9, SIK3, VENTX, MARK3, C1QTNF7, UBXN7, AMFR, CH17-385C13.2, ZNF322, SPTLC3, LARP4, ITGA8, FGFR1OP2, ACOT11, NFAT5, ADHFE1,
NOP10, CARD19, Z97634.3, SLC12A6, GALNS, IQGAP2, RCCD1, HELZ, SNX29, NECAB1, H3C15, H3C14, PARP4, H2BC6, THAP3, RUFY3, NKAP, FAM177A1, UBE4B, MCMBP, ADAMTS5, RPRD2, COQ10B, SCLY, BIN2,
ZC3HAV1, GGH, PARP12, UPF2, RNF149, GTF3C2, XPO6, NRIP1, ACHE, HIVEP2, SENP5, MAF, SLC35E1, GDF7, CBLB, ZNF277, ETV6, MXI1, SNCA, BTD, HOOK3, SLC25A36, TJAP1, STMP1, STK4,
JMJD1C, FLCN, ZMYM2, BRWD1, BRD3, DNAH1, ARHGEF6, DOCK11, ATP6V1B2, DIP2C, NSD2, TTC21B, RAB21, IQGAP1, LLPH, UBR3, PBX1, BCKDHA, KANSL1L, COQ4, UBE2K, SLC11A1, MKLN1, RNF123, FCGR3B,
DMXL1, AIG1, USP9X, CAPRIN2, TOGARAM1, XRN1, ZNF428, PIKFYVE, ZBTB41, PTAR1, ZNF354C, FANCM, HCFC2, CRYBG3, ZNF292, ZNF780A, N4BP2, WDR82, ATE1, SNX2, FERMT2, ZNF776, WDR18, ZNF441, DZIP3,
SYT17, BLTP1, SCAF11, USP45, LNPEP, PTPN4, VPS13A, BIRC6, RIF1, ZNF708, FCGR2B, ATG2B, CRYBG1, BNIP3L, MARCHF7, TBL1XR1, ZNF780B, TMEM106B, TBX15, NPAT, ANKHD1, STAMBPL1, RB1CC1, SETX, ZNF626

Transcription factor: ZNF510 (zinc finger protein 510)
